Pelodiscus sinensis japonicus: curated Gene Ontology annotations
Source: UniProt-GOA
Evidence codes: ISS sequence or structural similarity

L-lactate dehydrogenase (NAD+) activity (molecular function, GO:0004459)
- LDHA (L-lactate dehydrogenase A chain): enables, ISS
- LDHB (L-lactate dehydrogenase B chain): enables, ISS
